Organism: Homo sapiens
Source: Harmonizome dataset TISSUES Text-mining Tissue Protein Expression Evidence Scores
Set type: tissue
Association: protein-tissue associations from automated text-mining of biomedical literature
Measurement: association by text-mining

Genes (1492):
TAC1, CALCA, TH, NPY, NPS, ACHE, CHAT, DMD, NGF, DNAH8, GAL, DBH, TRPV1, VIP, INS, SST, CALB1, CS, MYBPC1, PVALB, CALB2, FN1, CCK, PDYN, BAG2,
MYH6, MARCHF7, NTS, BDNF, ALB, GNRH1, SYP, MGAM, TPM1, CXADR, GFAP, MIP, GDNF, FOS, SLC18A3, GAP43, CRH, MYOD1, NTF3, MSTN, MYOG, TTN, TACR1, NGFR, GRP,
BCS1L, CRYAA, POMC, BAG1, GAD2, ADCYAP1, NOTCH1, SLC17A6, ENO2, BOLL, ELN, CRYGS, MBP, ZFPM1, MB, KNG1, BCHE, PMP22, TNC, MAG, DECR1, HCRT, IGF1, CSN1S1, SLC17A7,
PNMT, FBXO32, BFSP2, ALPP, TRPA1, ALPG, ALPL, CRYAB, RYR1, DCN, VCL, FGF2, CD46, GJA8, PYGM, MPZ, PPY, PYGL, PYGB, TNNT2, PAX7, PON1, CA4, P2RX3, TRH,
IAPP, MYH2, FBN1, MTM1, TECTA, CNTNAP1, GLB1, GCG, TSPO, LEP, NCAM1, PENK, SGCA, SOD2, MYL12A, NEB, DAG1, CD34, PFKM, RTN4, MAP2, DNM2, F2, TRPM8, AVP,
UTRN, AKR1B1, CALM3, CALM2, PLCL1, CALM1, CARTPT, SEMA3A, LAMA2, OPRM1, LOX, TTR, MMP2, ATP2A1, DES, MYLK, TGFB1, TNF, TRDN, GAST, CASQ1, GJA3, NTF4, SCN8A, CALD1,
DYSF, ACP3, PTH2, KARS1, CNTF, MYF5, PPAN, CA3, SDF4, PORCN, MYF6, LYZ, SYN1, GJA1, APOE, PYY, SCN10A, MAPT, GNE, IFT122, CASQ2, HAUS6, NEFH, AKT1, NOS3,
MMP9, POLG, PCNA, TUBA1A, GRM2, NES, ERBB2, H2AC20, H2AC18, H2AC19, ASTN1, BGN, NOS1, CAT, HTR3A, BGLAP, GNAT3, CRP, CNTN2, MYL1, TARBP2, RICTOR, CD68, PIK3C2A, MYL2,
MLST8, CHRNA4, APOB, HEYL, NFASC, FTL, GUSB, COG2, RELN, BMP2, ACE, EDA, NPFF, FTH1, CDH2, TRPV2, TNNI3, VCAN, PABPN1, GAD1, FGF1, NEFM, MASP2, HK1, TPH1,
CNR1, MASP1, PTH2R, SCG2, PRX, GSN, NCAN, IL6, MMP1, ATF3, AGRP, SCN9A, P2RX2, VEGFA, RBFOX3, SPP1, CASP3, B3GAT1, QDPR, CACNA1S, SACS, GALP, RTN4R, CAPN3, GRIA1,
MYH4, PRNP, CST7, UCP3, TNNT1, SGCD, TPM2, TACR2, PTPRZ1, VWF, GAN, KRTAP8-1, SEBOX, ACTA1, SCN3A, HBA2, ANK1, ACTG1, SLC32A1, TNNI1, PPARGC1A, MTMR2, SLC6A4, GHRL, HBA1,
CKM, MUSK, MAP4, FMOD, MMD, IL1B, GABBR1, KCNA1, YIPF1, FBL, UCN, AIF1, MYOM2, FBLL1, CD44, NPHS1, LUM, SLC17A8, TIMP1, CCKAR, TRPC7, HMGN1, MTOR, MDH2, GDAP1,
CRYGD, GJB1, PPARG, SGCG, MDH1, FBN2, MYOT, NRCAM, PRKAR1A, FOXE3, MLC1, PAX6, MAP1B, ACAN, ACTB, MYEF2, LHB, CYP7A1, PNOC, AQP4, ITGA2, CHGA, PLG, HADH, EIF4G2,
GDF5, MFAP2, DTNA, GAA, MYL3, H3-7, ANKRD2, PLAT, GHRH, H3-3B, H3-3A, VIM, HSPA4, SELENON, NPPA, ESR1, LAX1, CA13, OXT, ELP1, PKLR, COL1A2, DCX, TP53, DDC,
KRTAP11-1, NRTN, PKM, FKTN, SYNPR, IVD, CRYBB1, SHBG, APP, FTO, GOT2, NXN, ENO3, PRLH, CA1, TPM3, WAC, MTF1, ACKR1, GRM1, ALLC, TNMD, PNMA2, GRM5, GLS,
CDK5, ADCY2, FBXO17, F8, HTR1A, CTSC, GLS2, THUMPD1, JMJD6, AMPD1, MYRF, SPARC, NEFL, PPP1R12A, GRIK1, CDC42, SLC6A1, GPX1, NRG1, PRL, NPTX2, LSAMP, CAV3, TNNT3, GRIN2B,
BAX, OMG, JUN, TIMP2, CD4, IARS1, SLC16A3, SARS1, HMGN5, APOA1, DNTT, CDKN1C, SLC30A3, MYBPC3, SLC18A2, SLC16A4, RING1, GPX4, NFATC1, NT5E, ABAT, GPX5, EFS, GALR2, MYH1,
FBLN5, CAST, GRIA4, PDGFB, SLITRK1, SPTB, RET, H2AB1, H2AB2, MME, NFAT5, GALR1, PXN, TWNK, CRYBB2, CRYGB, PTGS2, CD79A, NPR1, ELANE, CSRP3, CARS1, TNR, MRGPRD, HSD11B2,
POU4F1, SNAP23, TRIM63, HMOX2, MMP14, PROX1, NCBP1, COLQ, MCM8, ZNF77, CAV2, RAC1, PDSS1, LRRC45, FFAR2, REN, GOT1, PRRC2A, GUCY2C, MKX, CNP, SEMA3C, RAC3, MYH7, CDH1,
EPB41, PLN, NID1, LARS1, SALL4, HCRTR1, DYNLL1, RPS6KB1, TRIM37, KCNA2, GRIN2A, SUCLG2, CA2, FHL1, FAT1, AK1, CSPG5, GYPE, SERPINE1, H2AC8, H2AC4, CHGB, KRTCAP3, HAUS8, F3,
VIPR1, TFAM, DMPK, NFIX, EMILIN1, PDPN, LAMA3, GNS, TF, GALC, HDC, LIM2, FOXL2, NF1, NTN1, BANF2, TRPV4, MMUT, THEM4, CDKN2A, FFAR3, TACR3, ARTN, LMNA, CLEC10A,
CBS, GLUL, TRPM5, CLEC3A, SLC6A2, ELAVL3, IBSP, SERPINH1, H2AC14, H2AC7, H2AC12, H2AJ, UBAC1, SCN2A, NFIC, MACROH2A2, INSR, ASIC3, CRYBA2, MLX, GAPDH, CCN2, H2AC17, H2AZ2, ADA,
KRTAP1-4, MMP3, H2AC11, HMGCR, L1CAM, NTRK1, LPL, GTF2IRD1, H4C3, H4C2, H4C1, H4C6, H4C5, H4C4, H4C12, H4C11, H4C9, H4C8, H4C15, H4C14, PTH, H4C13, H4C16, AP2M1, GP6,
MYOZ1, CLEC2B, IFITM2, DRD2, MYBPC2, FOXO1, ATP2A2, SERPINC1, RLN3, CCNDBP1, PPARA, ATIC, MACROH2A1, MYOC, PPP1R17, GRM7, MSN, MC4R, SYNM, MMP13, NDC80, PGAM2, ELL, SOX6, FSCN1,
BSN, KRT8, C5AR1, MPO, B2M, CHRFAM7A, GJB6, CFL1, MYO5A, ICAM1, MOCS2, COL3A1, COL1A1, CAPNS1, CFL2, PHF12, NECTIN1, CRYBA4, P2RX7, CENPE, SLC2A1, MYCN, CDNF, CDIPT, AKNA,
EDN1, CDH4, TK2, PER2, LRRC4C, RYR3, TMOD1, SOX10, COMP, NMS, IGLL5, KISS1R, HMGN2, BLOC1S4, ADAMTS2, AR, MEF2C, SRC, MDK, SBF2, GRIA2, ATP5MC2, ROBO3, NR3C1, ATP5MC1,
TNXA, TNXB, SEMA3F, LAMB2, MAOB, CCKBR, EFNA2, TMEM131, CAMK2G, BMP7, LTBP3, GJC1, CEP135, CNOT2, TNNI2, SH3GL2, HMGB1, SRY, TACC3, AP1M2, GJC2, SEMA6A, TCEA1, THY1, TBX1,
ATP6V0B, CLDN11, GJC3, POLM, CMA1, PDE5A, SERPINA2, IGKV1-17, GIP, BAD, CRHR1, KRTAP6-1, UBE4A, CSTB, BCAN, COX5A, ATP11A, COL13A1, GFER, GH1, ODF2, PSEN2, SNTB1, CENPA, EPHB3,
EIF2AK3, ODC1, SIX1, MCHR1, RNASEH2A, MFN2, CAMP, ZW10, ITGAM, MGP, MEF2A, ANK3, LTF, RCAN1, HCN4, NRP1, CLEC4D, TARDBP, AMY2A, S100B, HCN2, NCF4, LCA10, MMP8, ITGB3,
CKAP5, OPN1LW, NUMA1, TJP1, B4GALNT2, LPA, PMEL, ADM, CNOT8, FHOD1, VCAM1, SLC17A5, GPHN, COASY, PAF1, GLA, AANAT, DLGAP5, NPAT, SPRED1, CCSER2, UGP2, ANK2, IGFBP3, GSTA4,
SAA1, HSD17B12, COL6A1, ADAMTSL4, EGR2, GNRH2, HCN1, LAP3, GSTA1, OGDH, DNAH1, RNASE1, SMAD2, TXNL4B, HNRNPDL, FXN, CAV1, OPRK1, TRPC1, OTOF, EGR3, CDH7, UBR5, FGF7, SDC2,
FLNC, GSTA2, P2RX1, MAOA, PLXNA4, DCXR, RUNX2, MON1A, ADORA1, AURKB, PPBP, EPHA4, CDH8, RDH11, FYCO1, MYB, STX1A, PHF1, RAMP1, CREB1, OPRL1, PSENEN, CTSB, CCL2, GRM4,
TYR, LDHA, PARP1, DAGLA, G6PD, HNRNPC, COX4I1, TRIM32, HEXA, ALG11, OCM2, CAPN2, FGFR2, RAPSN, LDLR, DCC, GSTA3, FKRP, HLA-DMA, GRIK4, LTBP2, PDHX, SHH, C1orf167, NAA10,
OMD, NDUFB11, GPR143, P4HA1, PGAM1, CDH19, KISS1, INA, SLC8A1, P4HA2, FLNA, PDGFRA, HRAS, PF4, FOLH1, CRYGN, HAS1, SMN2, LORICRIN, BMP4, BPGM, HPD, SKAP2, CHRM2, SEPTIN5,
EGFR, ACAA1, PRTN3, RNF34, GFOD2, TAS1R1, CFD, KIF15, AHNAK, DAGLB, LEPR, GPX2, LIPC, SLC27A5, TGM1, TEAD1, KCNJ11, GRIN2C, SLC25A20, NF2, IRF6, PAX2, SRRM1, CASK, FLT1,
PTN, MECP2, PICK1, FMN1, UCP1, F7, CALHM3, HEY2, PNPLA6, PHGDH, SPDL1, EMG1, LGSN, CTBP2, MANBA, UCN3, SRF, CTSD, TMEM35A, GDF7, ZWILCH, TMEM44, UTP23, POU4F3, TGFB3,
SLC5A8, CELA1, CD59, NRL, CD36, MSLNL, DSG2, HDAC9, STRADB, NDUFB4, UAP1, DCTN1, FGFR1, MN1, CALCRL, CRLF1, MSH6, CHIA, ACKR5, NQO1, ZYX, SLC25A4, SCN4A, RANGAP1, SEMG1,
SNTA1, SLC25A3, FLG, SCX, BACE1, HTR3B, RARS1, RAB3A, SEPTIN2, SLC25A16, BUB1B, CCND1, SLC1A2, ARF4, IL1A, PPP3CA, PLS1, UNC13A, MYL6B, PLXNA2, CTSL, CKAP2L, DSPP, SDC3, FRY,
CRHR2, SLC8A2, FEV, SLC16A1, MET, HMCN2, CTSS, F11R, CDH5, BANF1, MGAT4C, TCF3, SHD, ALYREF, KRTAP19-3, MFAP1, SLC5A7, TAP1, PLAC8, PPP1R12B, LDB3, ST8SIA2, NPB, IGF1R, COL14A1,
NTSR1, FABP3, CHEK1, FKBP1A, BMP1, SMN1, SMC3, TGFB2, RXFP3, NBPF12, ITGB1, NVL, ILK, EN2, GML, CRYGC, PHF6, NMU, ATM, ASIC1, ZBTB20, EDNRB, MYH15, HACD1, MBNL1,
ESR2, SGK2, DAD1, BSCL2, BIRC5, GDF6, KLK3, MED20, RGMA, P2RX4, TAS1R2, PTK7, UBE2K, EZR, BTG3, SLC1A3, PDXK, KRTAP1-1, MEA1, EPB41L2, TRPC4AP, HTT, OCM, EFEMP2, HSPA9,
S100A1, HRH1, ATXN3, HIF1A, SULT4A1, ASIC2, EN1, COL7A1, PROS1, SPG7, PFN1, PIMREG, PFN2, PLP1, ATP6V0C, TAC4, MRPL49, SNX9, TNFRSF1B, HGS, SAMD8, FABP7, KCNQ2, CARD17P, C16orf82,
STK38, F2RL1, BRD4, HTR2C, ETFA, KLK15, C1S, SCGN, VOPP1, CHRNA10, CX3CL1, RBM10, DSP, PPARD, MLYCD, AQP1, NTRK2, SMPD1, UBA52, UQCRB, EFEMP1, IGF2, GP1BA, TMTC1, FGD1,
MPRIP, ACTN2, SMAD3, MCTP1, RS1, RHOD, EPHA7, NAP1L2, MAPK14, KIF18B, ROCK1, IFT52, PRIMA1, PLAU, AMH, NTN3, HSPA1A, S100A10, UCP2, MYH8, SV2A, EFNA5, SOX9, APBB1, TMEM114,
DVL1, SNCG, LOXL1, GALR3, HYLS1, SRPX2, LPP, ASB2, EHMT1, CORT, SPTLC1, HK2, H3-5, PLA2G1B, TOP1, MYO10, PER1, CTNS, MLN, LAMP2, KRT27, GNRHR2, GLP1R, VAMP2, FDPS,
FBXL15, FLII, MSLN, KCNA4, SNRNP27, KIF2A, RFXANK, MCAT, MT-ATP8, OGT, ENTPD2, CABIN1, MARS1, OPN4, AAAS, NPY2R, RHO, CENPS, STIM1, SLC10A2, SHF, PTCH1, ENTPD5, HMGN3, MYH7B,
GJD2, SEMA6C, CLSPN, KRT14, AGL, TBCE, PKD2L1, POU4F2, SLC7A4, CD86, TES, RERE, CXCL8, FZR1, UCHL3, SGTA, AVPR2, OTOG, GHSR, MYH13, PRG4, KIF5A, MUL1, ETHE1, KNL1,
PDZD4, MYLK2, CLN5, CDK1, H2AX, MBTPS2, TBP, FGFR3, AGPS, FST, ADRB2, CTNNBIP1, RAB3D, RARA, CASP9, NEDD1, NDUFB5, ZNF469, GJA5, JPH1, GSR, TNFRSF12A, F12, SMUG1, TFDP3,
EPHA5, RDX, MAF, AMIGO1, KDR, CALHM2, POLG2, WT1, SPEG, GPCPD1, CCNA2, STX8, BNIP3, IGHV3-30, KCNJ10, CP, ACAP3, HYCC1, KLHL27, FRG2B, PLCL2, EPHA2, CHL1, IL31, SYCP3,
ATOH1, PGF, CINP, LSR, GGH, ATP5MC3, CHRM1, ADCY8, LST1, TMEFF2, SYNE3, DPT, GFRA2, MMP12, MMP10, KAT2B, UTS2, PITX1, VLDLR, MISP, OXTR, FGD4, MOG, DDR2, PPP1R1B,
TUB, PRKN, ROBO2, PALM3, MAPRE3, CADM3, KCNN3, VARS1, CHKB, SBK1, NOL3, NUP188, ASPH, EFNB1, ISL1, PPP3R1, LGALS3, NPTXR, NPY5R, HPGDS, PNLIP, MRGPRX3, TG, NUF2, P2RY6,
PGM3, TRPV3, GPI, APOLD1, EIF4EBP1, SGPL1, MYL11, ANKRD1, RPS6, ATP2A3, CNIH2, TRMU, HNRNPA1, LBR, ADM2, LINGO1, CALCR, PLCH1, NFATC3, OSTN, CSN3, NADK, SMAD7, ACTG2, PRKAG2,
PSAP, IVL, STAT3, IFNG, GORASP1, LRIT3, AHNAK2, ABCE1, AGAP2, XPOT, DAND5, TIMP3, LCT, PPARGC1B, ERBB4, CCL27, NWD1, TAB1, ITPR3, AFP, ACTN1, NETO1, DHH, VGF, MMP7,
CALCB, OR2D2, CDAN1, TERT, HSPB2, PAFAH1B1, RASSF3, DTNB, FASN, SIRT1, PLCB2, TNRC6A, HSPG2, ANXA5, TNFRSF1A, CNTN6, TMOD4, MYL9, VCP, NPFFR1, KIF11, PFN4, LIPF, CENPB, CDKN1A,
PTPA, CASP8, MYH3, PITX3, TRPC3, RASD1, IFT74, F10, EPHA3, CAND2, AFDN, COPB1, OPA1, FGF10, GSTP1, HLA-B, PSD4, P4HTM, NAPG, MAPK3, SYPL2, TPX2, XCL1, PSEN1, DNASE2B,
KIF18A, IL17C, HMGA2, PGC, FGFRL1, TFRC, NAPEPLD, RNASE3, GFRA1, THBD, SULT2A1, FGF11, STXBP5, APTX, SELP, FGF13, TPRG1L, HSF4, A4GALT, ETFDH, RANBP1, RCVRN, MYLK3, CSAD, SSTR2,
SRMS, ATP12A, AGRN, HADHA, TAMALIN, SPAG4, CLEC2A, ATP4A, DLGAP2, CHRM3, FNDC3A, KRT77, HNF4A, IGHMBP2, ERBIN, SH3TC2, TMEM11, EFNB3, WWC2, PRDM16, GAL3ST1, ELSPBP1, PLIN5, COL6A2, BAZ2A,
NRSN1, RPS6KA2, DHFR, GTF2IRD2, NFATC4, SDC1, RTN2, APEH, STAG3, GBA1, FGF6, ECEL1, ARHGEF1, PDLIM3, INCENP, PYCR1, SCP2, STXBP1, ACO1, FEN1, HSPB8, NEO1, NAV2, GYG1, PTPRN2,
ROS1, IFT46, CRYBA1, GTF2I, FRMD3, PAM, SLC2A11, FXYD1, MIXL1, SCG5, NAAA, CEL, IDH2, COX6A1, BCL2L1, ACAA2, DDR1, ONECUT3, CANX, SMARCA4, HES5, NMB, CD163, IL18, LSS,
DNM1L, PCK2, ENTPD1, PCK1, SERPINB8, MS4A2, RNGTT, PAPSS1, NDUFAB1, TKT, MEFV, PHB1, CRYZ, ABO, SERPINA4, SLC35A2, CADM1

Gene list: fiber
An elongated tapering thick-walled plant cell void at maturity that imparts elasticity, flexibility, and tensile strength. (BRENDA Tissue and Enzyme Source Ontology, BTO_0000450)
